Set: pharyngeal arch 1
Species: Danio rerio
Database: FishEnrichr library Phenotype GeneRIF
Set type: genes linked to the term through PubMed papers that mention both

Genes (16):
hcfc1b fgf3 fras1 192346 dre-mir-731 mmachc tmem87b dre-mir-462 ntn1a ptk2ab itga8 fbln7 foxi1 ntn1b nkx2-5 hcfc1a
